PARPBP (Homo sapiens): relations recorded in curated interaction databases

PARPBP interacts with APOO (BioGRID) [PMID 33961781]; CUL3 (BioGRID) [PMID 35563538]; H1-2 (IntAct/BioGRID) [PMID 30021884]; LMNA (BioGRID) [PMID 24623722]; NEK4 (IntAct/BioGRID) [PMID 25798074]; PCBP3 (BioGRID) [PMID 33961781]; PCNA (BioGRID) [PMID 22153967]; RAD51 (BioGRID) [PMID 22153967]; RPSA2 (BioGRID) [PMID 33961781].